ZBTB49 (zinc finger and BTB domain containing 49)
Homo sapiens, ChEA3 tissue library, urinary

Content: genes co-expressed with the factor in samples of this tissue

Co-expressed genes (300):
AC019097.7, NPM1P39, KLHL2P1, RP11-390G14.1, TIGD4, FCF1P2, RP11-731J8.1, ELOCP19, RP11-420C9.1, RP11-690I21.1, RP4-700A9.1, RP11-334A14.2, NAP1L4P1, RP11-50D9.4, AC009302.2, RP11-392O18.2, GDI2P2, AC021106.1, NDUFB4P1, MTND5P16, RP11-453E17.4, RP11-157F20.1, RP11-142L1.3, AC108868.3, RP11-365D23.4,
LYG2, DUTP1, MTND5P25, HNRNPDLP2, LRRIQ3, MTND2P23, RP11-551G24.2, RPS24P8, FTH1P20, RP1-206D15.5, SERBP1P5, RP11-568K15.2, AC066615.1, TBCAP3, RP4-657E11.10, HSPA8P19, AC016577.1, NPM1P41, YBX1P3, RP11-382D8.3, AC097721.1, RP11-529H22.1, RP11-386I14.3, LRRC39, DPRXP1,
RP4-635A23.4, RP11-580P21.1, RP11-311B14.1, PABPC1P7, AC008074.5, MTND4P23, RP11-553P9.1, AURKAP1, CBX5P1, MTND2P14, AC140076.1, HTR5BP, CALR4P, RP11-341N2.5, RP11-55C6.1, RP11-488L18.6, HSPE1P13, MTCO1P46, COPS8P2, LAMTOR5P1, MTATP8P1, GMCL1P2, TPM3P7, TMPRSS11CP, GTF2A1L,
ATP6V0E1P2, AGGF1P3, METTL18, GAPDHP27, GAPDHP49, VPS26AP1, AC018892.3, RP11-568G11.4, RPL18AP7, HSPA8P18, PTTG2, RP11-588L15.1, EEF1B2P7, RPL23AP30, HNRNPA3P12, RP11-296O14.2, RP11-562I5.1, CIR1P2, CETN4P, SNX5P1, LRRC66, VPS26BP1, AC068724.1, HNRNPA1P66, RP11-739N20.3,
RP11-206F17.2, RP11-537I16.2, RPS26P15, GAPDHP39, RP11-359I18.1, AC074367.1, MORF4L1P1, TXNP6, PPP1R8P1, AC007256.5, AC019070.1, RP11-537E18.1, HMGN1P8, AC006335.11, FCF1P7, PDCD10, RP11-478C1.8, RP11-384A12.1, AC006994.3, TRIM60P14, RP5-1056L3.3, C1GALT1C1L, RPL17P17, RP11-134N8.2, TAFA1,
RP11-272L13.4, HSPE1P19, MTND3P10, RP11-231E6.3, RP11-641C17.2, RP5-864K19.6, MTAPP2, HSPE1P25, FAM204BP, PABPC1P1, GAPDHP33, RP11-378J18.6, PDC, RP11-624D20.1, RP11-430L17.1, RPL21P32, RPSAP16, AC006427.2, UBE2V1P2, AC018463.4, RP11-592P9.3, C3orf49, AC090960.1, AC006994.1, RPL31P20,
STX19, RPL21P23, RPL23AP40, AC007016.3, RPL23AP36, BANF1P4, ASTE1, ANXA2P1, MTND4P26, HNRNPA1P39, RP11-203F10.6, MRPS18AP1, PTPN2P1, RP11-1008M1.1, GAPDHP32, NDUFAF4P4, MIX23P3, CH17-13I23.1, WDR82P1, EIF2S2P5, SETP12, RP5-837O21.2, PTGES3P2, RP11-366M4.11, RP11-225N10.3,
HMGB1P3, PP2D1, FTH1P3, RPL6P2, MTND2P29, MTATP6P22, GS1-304P7.2, RAD51AP1P1, TRIM42, CFAP57, RP11-360D2.2, RP11-341G5.2, AC009948.7, RP11-775J23.2, SETP10, DNAJC19P5, RP11-293K19.1, AC069063.2, AGGF1P10, SLC2A3P2, AK2P2, PDCL3P4, MTND4LP13, RPL7P17, RP11-182I10.1,
PJVK, MSTN, ATP1B1P1, EIF2S2P2, PLSCR2, RP11-4K3__A.3, RLIMP2, SUMO1P2, EEF1B2P8, AC012065.5, AL356289.1, MTND1P34, RP11-218C23.1, RP11-301G23.1, RPL12P20, RP11-312B8.2, AC104058.1, RP11-201O14.1, ZCWPW2, NBPF2P, RP11-545A16.3, GBP7, RP11-343H5.4, FCF1P8, NPM1P29,
CIAO2AP2, RP11-255E6.5, MICOS10P4, RP11-641C17.4, AC009237.2, CRYGS, AC108938.3, AC104651.3, MTND4P11, RP11-50D9.1, RP11-767N6.2, APOBEC4, DEFB122, AC009303.3, RP11-330C7.3, SGO1P1, RP11-420J11.1, HNRNPKP4, TBCAP2, RP11-77O7.1, RPL7L1P9, RP11-315D13.1, AC016909.2, LTV1P1, RPL23AP17,
RP11-182I10.2, RP4-566D2.1, AC007919.19, AC006026.1, RP11-216N14.7, HMGB3P9, RP11-296O14.1, RNFT1P2, TSEN15P2, KATNBL1P2, MRPL57P3, MYOZ2, RP11-20I20.1, ATP6V1E2, AC073069.2, NIFKP9, ASB17, ABCA11P, RP11-481N16.1, RPL7L1P13, RPL21P40, EEF1A1P32, COX6CP13, RP4-635A23.3, PHOSPHO2,
RP5-966M1.7, GORAB, LDHAP2, SEPTIN14P4, TLCD4-RWDD3, RP11-144C15.2, RP11-780M14.1, RP11-262D11.2, FTOP1, LDHAL6EP, DUXAP1, EEF1A1P25, RP11-445J14.1, POU1F1, RP11-427P5.2, BCAS2P2, RBM45, RP11-163G10.4, RPL7AP15, ZBBX, NDUFB1P2, MTND5P5, HMGB3P14, MTATP8P2, DNAI3
